Transcription factor: SOX2 (SRY-box transcription factor 2)
Organism: Homo sapiens
Source: UniBind robust binding sites (part 1 of 6)
Method: ChIP-seq peaks with a well-placed motif match, within 1000 bases of a transcription start site; from most of the collection's experiments

Genes with a site, most supported first (13625):
LOC105370047, SACS, TCF4, LOC105372703, ENSG00000288916, HDAC9, SOX6, FBXL19, FBXL19-AS1, ENSG00000262001, FUZ, CBY1, FAM227A, ENSG00000278026, LINC00838, KIFBP, TGIF1, LOC105379158, LINC02240, LNC-LBCS, NRARP, NADK, MTF2, NTMT2, LOC105371689,
RNU5A-8P, ENSG00000261423, ENSG00000235911, ACVR1, ENSG00000232455, NDUFB5, MRPL47, ENSG00000288698, REST, MIR302C, MIR302D, MIR302A, MIR302CHG, MIR302B, ENSG00000288774, AC084346.1, GSN, AL583852.1, DNMBP, MALAT1, AP000769.2, GPR19, RPL32P26, AC003982.1, HMGB1,
AL353648.1, ARIH1, ZSCAN2, FZD2, SPAG9, MARCHF10-AS1, LINC01101, AC012066.2, PPP1R16B, AP001407.1, TMCC1, ENSG00000225742, RPL36P7, AC108482.2, ENSG00000258864, PWWP2A, AC091820.2, GRK6, LIN28B, SASH1, PLEKHG1, DAGLB, VOPP1, CNPY1, AC008060.2,
ENSG00000271938, ENSG00000289603, FSBP, ENSG00000253633, CELF3, ADAR, FLAD1, ENSG00000234026, THAP2, AC024909.1, RFX4, SRRM4, ENSG00000289894, OBI1, OTX2, TTC7B-AS1, LOC105370969, CARHSP1, TEKT3, PIPOX, AC105105.3, TRIB2, BCYRN1, CHRNA1, ACO2,
PHF5A, MOBP, CRIPTO, EOGT, SLC12A8, SOX2-OT, AC104063.1, ENSG00000251526, ACSL1, ENSG00000286970, GUCA1A, ENSG00000287413, ETV1, IFRD1, LZTS1-AS1, DSTNP3, PVT1, GLRX3P1, TRPM3, ENSG00000285907, GADD45G, PDCL, MED12, PDPN, Y_RNA,
NDUFS5, RPL23AP18, ITPRIP, FGFR2, C2CD3, PPME1, MMP10, ETV6, RNU6-491P, PRICKLE1, LINC02408, MYRFL, ZFC3H1, AC073655.3, FGD6, ENSG00000289510, PSMD9, ENSG00000256950, AC069503.4, HIP1R, YLPM1, DGLUCY, SNRPN, PSMD7-DT, ENSG00000227036,
HGS, ARL16, ZNF532, ZSWIM4, ZNF304, AC005261.2, LOC112268411, GEMIN6, EPCAM, ENSG00000234690, TIA1, AC018866.1, ERMN, AC079354.3, PTMA, DNMT3B, ENSG00000279253, PMEPA1, NKILA, ENSG00000237945, ADA2, TXNRD2, HESX1, ZBTB38, WDR49,
RN7SKP122, ALDH7A1, LOC102546299, DST, ENSG00000228624, ENSG00000288798, AC004594.1, CEP41, LOC101928782, ZNF775-AS1, ADAM28, NRG1, SLCO5A1, SLCO5A1-AS1, LINC01607, RGS3, RNU5E-1, AL021155.5, ZBTB40, RN7SKP91, ENSG00000204060, CNN3, THEM4, ENSG00000285847, AL606537.1,
RPS7P3, TRDMT1, ENSG00000289158, USP54, DHX32, CAPRIN1, LOC101929918, KDM2A, SYTL2, ENSG00000289553, FGD4, LINC01619, VEZT, PGAM1P5, KCTD10, WDFY2, RNU7-88P, EGILA, PLEKHG3, ZNF106, TP53BP1, ENSG00000280309, ENSG00000279202, LLGL1, DHX8,
TMUB2, ASB16-AS1, MIR21, H3-3B, LOC105372126, ENSG00000267146, PLPP2, DACT3, DACT3-AS1, MIR3190, MIR3191, CYP1B1-AS1, SRSF7, PCBP1-AS1, KDM3A, AC092675.1, ENSG00000214369, ENSG00000225216, C20orf96, JAG1, BFSP1, LINC00261, ADNP, DIDO1, Z82244.1,
CACNA1D, CD200, AC108037.1, CCNG2, SMARCAD1, SMARCAD1-DT, SGMS2, ENSG00000250103, ANK2, CTNND2, SELENOP, KCNN2, AC025465.3, PPP2R2B-IT1, INSYN2B, LOC124906551, NEDD9, ZSCAN9, USP49, WASF1, CDC40, MARCKS, GJA1, ESR1, ENSG00000275419,
RHBDD2, ENSG00000279288, AHCYL2, PDIA4, ZNF775, MIR124-2, SNAPC3, CCDC171, SAXO1, RRAGA, AUH, FBP1, IER5L, DDX3X, DACH2, ALPL, STMN1, MIR3917, LIN28A, RPA2, RBBP4, TSLIG1, AKIRIN1, TESK2, ENSG00000288208,
WLS, EVI5, RNVU1-6, ENSG00000233396, AC239799.2, BCL9, RN7SL600P, LAMTOR2, UBQLN4, VANGL2, PBX1, RPS17P6, RASAL2, GS1-204I12.4, LINC02869, RNU6-270P, LRRTM3, ENSG00000289325, PBLD, HELLS, ACTR1A, TCF7L2, TRIM22, ENSG00000254712, TMEM41B,
LINC02751, AC090138.1, ACCS, MDK, WDR74, LOC124902815, EMSY, ENSG00000278892, ENSG00000245552, EMP1, ARID2, ENSG00000289229, NFE2, CCT2, MIR3913-1, MIR3913-2, USP44, RMST, AC004217.1, MIR4472-2, AC068768.1, HNRNPC, EMC9, AL392023.1, GABRB3,
LINC01852, SHF, AC051619.7, AC051619.8, ENSG00000259285, SMAD6, LOC102724452, CD2BP2, ENSG00000260219, PSME3IP1, AC009055.2, HAS3, C16orf46, ENSG00000245059, ENSG00000230201, SLC16A13, LOC105371574, MIR4729, TBC1D16, RNF213, C18orf15, ENSG00000289833, ENSG00000267530, LOC101928450, ZNF358,
ZNF627, ZNF763, GET3, KMT2B, LOC105373346, YWHAQ, ENSG00000227028, SIX2, PSME4, ACYP2, LRRTM4, MIR4780, AC009951.5, RIF1, ENSG00000234595, MYO1B, MYO1B-AS1, CMKLR2, ENSG00000234282, BTBD3, PXMP4, EPB41L1, AL132655.3, LOC107985532, PPM1F,
ENSG00000224086, PES1, TCN2, RPL13AP26, DDX17, EP300, MIR1281, SETD5, ARF4, ENSG00000272146, FOXP1, ICE2P2, DPPA4, ENSG00000289358, LOC105374042, FBXO40, GOLGB1, ENSG00000288868, ENSG00000289902, LNX1, AASDH, ENSG00000269921, AC105390.1, SHROOM3, HNRNPDL,
ENOPH1, BBS7, BBS7-DT, AC018680.1, AC097375.4, FAT1, CDH10, AC022447.6, ISL1-DT, MRPS27, WDR36, AC008572.1, PRR16, ENSG00000248351, NDST1, RUFY1, ENSG00000234261, IBTK, SYNCRIP, HDAC2, LINC01013, AL450344.3, PDGFA-DT, FERD3L, ENSG00000277694,
EGFR, HBP1, LINC01392, CALD1, FMC1, FMC1-LUC7L2, MIR3926-1, MIR3926-2, EGR3, SLC20A2, LINC01414, PDE7A, PRDM14, ESRP1, GRHL2, GRHL2-DT, ENSG00000289048, ATAD2, CER1, TNC, PRRC2B, ENSG00000236751, CAMTA1, DISP3, HNRNPR,
PUM1, RPL18AP4, ZSCAN20, SFPQ, MYCL-AS1, ENSG00000260971, AL592431.1, PATJ, ZRANB2-DT, AC092813.2, HS2ST1, SELENOF, RAP1A, CTTNBP2NL, RSBN1, AL137856.1, APH1A, RABGAP1L, LINC00862, INAVA, ENSG00000228288, AC098934.4, NEK2-DT, VASH2, AL160408.2,
LGALS8, COX20, BX323046.2, MCM10, ARMC3, KIAA1217, NCOA4, PRKG1-AS1, HNRNPH3, CCAR1, ZMIZ1-AS1, IFIT3, TIAL1, LRRC27, STK32C, OR51H1, DENND2B, RAG2, NUP160, MIR6503, RNU2-2, CLCF1, ENSG00000256514, AP003419.3, ANAPC15,
CLPB, PGM2L1, AP001085.1, MIR548AL, EMSY-DT, ARHGAP42, MIR100HG, SNX19, LINC02730, WNT5B, GDF3, EPS8, ERGIC2, CSRNP2, IL23A, MIRLET7I, LINC01465, AC048341.2, BEST3, E2F7, CLLU1, ENSG00000205056, ENSG00000257920, VHRT, LINC02440,
ZCCHC8, AC127002.2, RSRC2, KNTC1, ENSG00000279650, ZNF140, DCLK1, LINC00458, DIAPH3, GPC6-AS1, CLYBL-AS2, AL161757.2, MIR4708, ZFYVE1, KIF26A, EMC4, OAZ2, RNU5A-1, TLE3, CCDC33-AS1, IREB2, ZFAND6, CHD2, AC018767.1, QPRT,
ZNF668, CHD9, MATCAP1, TSNAXIP1, RANBP10, GSE1-AS1, BORCS6, MYO18A, NUFIP2, CDK5R1, CCL2, SLFN12, RPL21P4, ETV4, HEXIM2, ENSG00000224505, WNT3, ENSG00000264914, CPSF4L, SEPTIN9, LOC124904076, ENSG00000177337, AP005131.2, OSBPL1A, MIDN,
ENSG00000288704, SIRT6, ANKRD24, KHSRP, ILF3, YJU2B, C19orf44, CALR3, EXOSC5, BCKDHA, ZNF428, CYTH2, LOC105372430, ZNF749, NBAS, KIF3C, ENSG00000286707, PPM1B, ENSG00000273106, ENSG00000285542, SPTBN1, RTN4, AC012368.1, MEIS1, LINC01849,
LIMS1, BCL2L11, SP5, LINC01124, NFE2L2, RNA5SP114, ENSG00000289026, BMPR2, AC064836.3, KLF7, MIR7845, AC062015.1, ZNF343, ENSG00000256566, INSM1, XRN2, AL117332.1, ENSG00000279082, WFDC8, AL161937.1, LINC01275, ADNP-AS1, STX16, AJ009632.2, MIR99AHG,
LINC01549, HMGN1, TRMT2A, RANBP1, MIR885, HACL1, BTD, NKIRAS1, RARB, CELSR3, ENSG00000228350, SPATA12, IL17RD, FILIP1L, ALCAM, AC093010.2, MIR4447, ANAPC13, CEP63, ENSG00000288700, CEP70, TFDP2, SLC33A1, ENSG00000284952, LOC105374174,
ENSG00000241383, PEX5L, MCCC1, B3GNT5, KLHL24, ST6GAL1, TBC1D19, SMIM14, SMIM14-DT, LINC02265, FRYL, MTTP, SEC24B-AS1, SYNPO2, PRDM5, SLC7A11, TBC1D9, ENSG00000273472, C4orf46, SORBS2, ENSG00000279883, PDE4D, PTCD2, TNPO1, ENSG00000249085,
MEF2C, ENSG00000225165, PAM, ENSG00000248752, GDF9, UQCRQ, MACROH2A1, AC026691.1, PAIP2, ANKHD1, ANKHD1-DT, ANKHD1-EIF4EBP3, G3BP1, ATOX1, LOC100652758, MAT2B, RNF44, ENSG00000230438, H4C9, ENSG00000290032, ZSCAN31, TUBB, TCP11, PIM1, ZFAND3,
ZFAND3-DT, C6orf141, ENSG00000271793, ASF1A, ENSG00000234567, HEBP2, ENSG00000215878, NHSL1, CITED2, TIAM2, WTAP, FAM220A, SMIM10L3, AC002480.2, CDK6-AS1, ASNS, MCM7, AP4M1, TES, ENSG00000279086, PTPRZ1, LUC7L2, TMEM139, RNY3, POLB,
PAG1, YWHAZ, TTC39B, BANCR, AL161447.2, TMEFF1, FRRS1L, ENSG00000250068, PSMB7, SLC25A25, NAIF1, NOTCH1, NALT1, MIR4674, AL807740.1, PCYT1B, ENSG00000289127, ZNF630, AC244636.3, CLCN5, PIN4, ZCCHC12, RBMX, GNB1, KLHL21,
MAD2L2, TEX46, PNRC2, TAF12, AL360012.1, RNU11, NHSL3, SLC6A9, MMACHC, CCDC163, AKR1A1, NASP, ENSG00000289407, PIK3R3, DMRTA2, AL049637.2, OSBPL9, NFIA, GADD45A, TMED5, CCDC18, TRMT13, SASS6, TAF13, OLFML3,
CSDE1, PTGFRN, AL157904.1, AL359915.1, H2BC21, H2AC20, CA14, AC242988.1, MLLT11, PI4KB, AL391069.3, ILF2, IGSF9, DUSP12, POU2F1, ENSG00000272205, ZBTB37, GAS5, CACYBP, LOC105371622, RO60, UCHL5, LGR6, RBBP5, ENSG00000235363,
MIR135B, NEK2, ESRRG, DNAH14, ZNF678, LINC01132, KIF26B-AS1, ZNF670-ZNF695, ZNF670, PFKFB3, PFKFB3-AS1, ENSG00000232624, AL158834.2, ITGB1-DT, PARD3, CREM, PHYHIPL, FAM13C, ANK3, SIRT1, ENSG00000279502, KIF20B, AL157400.3, CCNJ, SLC25A28,
SUFU, ENSG00000166272, SMC3, LINC02641, AL162274.1, ZNF195, EIF4G2, LOC101928053, ZBED5, ZBED5-AS1, MICAL2, BTBD10, IFTAP, CELF1, COX8A, ENSG00000256100, ESRRA, RBM4, NDUFS8, GLTC1, FGF19, RSF1, AAMDC, RAB30, HIKESHI,
ENSG00000288789, ARHGAP42-AS1, MSANTD4, ENSG00000254702, ACAT1, ATM, ZC3H12C, AP000926.2, CCDC77, ITFG2, ITFG2-AS1, ENSG00000258325, GALNT8, GAU1, COPS7A, ENSG00000288814, CDCA3, USP5, C1RL, C1RL-AS1, NANOG, ATF7IP, LDHB, ENSG00000285854, LINC02955,
SOX5, KIF21A, LINC02461, TUBA1A, PCBP2, SMUG1, HNRNPA1, AC079310.1, MYL6, MYL6B-AS1, RNF41, CS, ENSG00000257303, DUSP6, MRPL42, CRADD, AC026108.2, AC089985.1, CORO1C, HECTD4, SPRING1, WSB2, DYNLL1, NRAV, ANAPC5,
CDK2AP1, SBNO1-AS1, CCDC92, AC068790.6, LINC02418, AC055717.2, AC073912.2, ZNF84, ZNF84-DT, ZNF268, IFT88, LOC105370103, LOC105370122, ENSG00000236094, HSPH1, N4BP2L2, ENSG00000289852, ERICH6B, KLF5, ENSG00000261553, RPL21P112, ENSG00000272274, ENSG00000229938, ENSG00000279237, ING1,
ENSG00000229520, MCF2L, SALL2, RBM23, ENSG00000237054, ENSG00000280129, AL136298.1, AL121790.2, FKBP3, FANCM, NEMF, RN7SL3, MIR4504, NIN, GNG2, WDR89, LOC105370532, ZBTB25, ZBTB1, ENSG00000287913, MAP3K9, SIPA1L1-AS1, STON2, HISLA, FOXN3,
GOLGA5, ENSG00000259059, CCDC85C, AL118558.3, ENSG00000289482, LINC02280, AC102941.1, ENSG00000259280, ENSG00000259354, AC084882.1, CTXN2, SLC12A1, MYEF2, AC025271.3, MINDY2, MINDY2-DT, RNF111, RPL21P117, TLN2, TRIP4, PIF1, MAP2K5, CLN6, LRRC49, BBS4,
HIGD2B, ISL2, MORF4L1, LOC105370921, ENSG00000289200, MIR3175, LETR1, ENSG00000285700, TRAF7, SNORD60, SNHG19, ENSG00000281010, POLR3E, RBBP6, TBC1D10B, ZNF48, ZNF747, ZNF747-DT, ENSG00000261459, ZNF646, LINC02192, ENSG00000260450, SIAH1, AC025810.1, LINC02128,
ENSG00000245694, NUP93, ENSG00000260148, NFATC3, EMC6, TAX1BP3, RN7SL774P, ARRB2, ENSG00000280254, PIMREG, EIF4A1, SNORA48, ENSG00000264772, SNORD118, MYH2, ZNF624, AC098850.2, DRC3, TOM1L2, USP22, LINC03146, RAB34, FAM222B, AC026620.1, PSMD3,
MED24, ENSG00000279602, HROB, GJC1, CBX1, HOXB1, MSI2-AS1, GDPD1, BTBD17, SUMO2, LINC01895, AP006219.1, CHMP1B, AP005131.4, CABYR, AC090206.1, CDH2, DTNA, ZNF24, SMAD2, NEDD4L, RNU6-219P, APC2, REEP6, PCSK4,
TLE6, PEX11G, ENSG00000267952, EVI5L, CCDC159, RFX1, AC022098.4, AC004257.1, CCDC124, ZNF506, ENSG00000267581, ENSG00000269107, ENSG00000283201, AC092329.4, ZNF254, NUDT19, ENSG00000267475, LIN37, LINC00665, HNRNPL, PLEKHG2, RAB4B, ENSG00000171570, ZNF180, DMWD,
SPHK2, AC022154.1, IZUMO1, C19orf48P, KMT5C, AC020922.4, C19orf85, FIZ1, ZNF524, ZNF606, ZNF606-AS1, AC144450.1, AC007463.1, ID2-AS1, ID2, MBOAT2, LPIN1, SPAST, CDC42EP3, LOC107985876, PUS10, PEX13, SNRNP27, ADD2, TPRKB,
HK2, VAMP8, ZNF2, ENSG00000289685, LOC105373514, ENSG00000230690, ENSG00000234177, LINC01159, LINC01823, ENSG00000284659, MIR128-1, LRP1B, ZEB2, STAM2, AC079790.2, DPP4, NOSTRIN, AC010894.3, FKBP7, AC093639.2, MIR1245A, MIR1245B, MFSD6, BZW1, BZW1-AS1,
STRADB, TRAK2, ABI2, ENSG00000227946, CPS1, CPS1-IT1, IGFBP2, TRPM8, AC097713.1, CSNK2A1, SPEF1, PANK2, TMX4, ENSG00000229766, RBBP9, ACSS1, AL391095.1, CHD6, STK4, ZNF335, RIPOR3, ZNF217, LINC01716, ADRM1, FNDC11,
ASMER1, NRIP1, KRTAP13-3, RCAN1, RUNX1-AS1, UFD1-AS1, C22orf39, UFD1, CDC45, YDJC, VPREB3, NF2, TCF20, POLDIP3, Z93241.1, RNU12, PARVG, GHRLOS, ENSG00000276678, HDAC11, HDAC11-AS1, XPC, LSM3, RAB5A, EFHB,
TOP2B, MIR4442, SLC4A7, ZNF35, UQCRC1, HYAL2, PBRM1, EIF4E3, HNRNPA3P8, AC091212.1, CBLB, ENSG00000288848, PHLDB2, AC117509.1, ZBTB20, GSK3B-DT, GPR156, NDUFB4, ARGFX, KALRN, UMPS, ENSG00000288713, ISY1, ISY1-RAB43, ENSG00000288996,
EFCAB12, AMOTL2, ZIC1, HLTF, HLTF-AS1, IFT80, TRIM59, TRIM59-IFT80, PIK3CA-DT, ENSG00000276074, YEATS2, ETV5, DRC9, AFAP1, LOC389199, AC104825.1, AC099550.1, KCNIP4, RBPJ, AC097716.1, RNA5SP159, LIMCH1, AC108050.1, ENSG00000250339, G3BP2,
USO1, HSD17B11, ENSG00000248161, BDH2, PITX2, ENSG00000249244, LINC01091, INTU, PGRMC2, SCOC, ENSG00000196951, GATB, TRIM2, RAPGEF2, CBR4, ENSG00000251445, ENSG00000289249, STOX2, AC074194.1, ENSG00000288549, ENSG00000250529, MYO10, IPO11, MAST4, F2R,
ENSG00000225407, ZBED3-AS1, ENSG00000245526, RHOBTB3, NREP, ENSG00000286839, LOC105379130, ZNF474, ENSG00000247311, LOC107986448, RBM22, ZNF300, CNOT8, PANK3, UBTD2, LOC105377730, DDX41, HNRNPAB, ENSG00000289390, SSR1, GCNT2, AL139807.1, C6orf62, H2AC8, H3C6,
H3C7, ZNF184, AL021918.5, ENSG00000237923, CCDC167, UBR2, POLR1C, YIPF3, PTCHD4, AL353138.1, LOC730101, GSTA4, RN7SK, ELOVL5, BMP5, ENSG00000231441, PREP, ENSG00000234117, FABP7, RNU4-18P, SLC2A12, STXBP5-AS1, ARID1B, AL627422.2, RPS6KA2,
AL606970.5, THBS2, FAM120B, KDELR2, ENSG00000290106, CHN2, BBS9, AC008080.3, TNS3, AUTS2, BAZ1B, YWHAG, PTPN12, MAGI2, AC002456.1, AKAP9, CDK6, ZNF3, MOSPD3, ACTL6B, VGF, ENSG00000278683, SRPK2, CDHR3, DOCK4,
ZNF277, ENSG00000004866, MIR6132, LOC105375483, BRAF, TRBV26, ENSG00000286171, AC073140.2, RNY4, AF067845.5, LOC124902045, RNU6-397P, VPS37A, CNOT7, MTUS1, CHMP7, ENSG00000289357, RNF122, TCIM, MRPL15, AC120042.2, STAU2, ENSG00000253553, NBN, PDP1,
MIR378D2HG, MIR378D2, CCNE2, SDC2, NACA4P, LINC02845, KLF10, EIF3E, HAS2, TRIB1, PHF20L1, ZNF250, SMARCA2, CAAP1, ANXA1, TUT7, ENSG00000226668, ENSG00000291169, PTPDC1, PTCH1, ENSG00000271086, FSD1L, MEGF9, PTGS1, RC3H2,
ZBTB26, NR6A1, PTGES2, PTGES2-DT, MIR219A2HG, MIR219B, MIR219A2, ODF2, SET, NTMT1, MT-TF, MT-RNR1, MT-ND5, MT-TH, MT-TS2, MT-TL2, MSL3, GEMIN8, SYAP1, EIF1AX, COX7B, KLHL4, HMGB1P32, RHOXF1-AS1, CUL4B,
MCTS1, FUNDC2, TOMM22P2, ISG15, HES5, AL139246.5, GFOD3P, HES3, PLEKHG5, PHF13, RERE, ENSG00000232912, KIF1B, AL139424.3, DRAXIN, C1orf167, PRDM2, ZBTB17, SZRD1, CROCCP3, OTUD3, HP1BP3, KDM1A, LUZP1, ENSG00000289014,
RCAN3AS, SRRM1, AL445648.1, SYF2, AL031432.4, RHCE, PAFAH2, PDIK1L, ENSG00000289452, WDTC1, PHACTR4, SERINC2, KHDRBS1, BSDC1, AC114489.1, MAP7D1, ZFP69B, ZFP69B-DT, MED8, SZT2, KDM4A, ENSG00000284989, LOC107984948, RNU5D-1, KIF2C,
DYNLT4, ENSG00000290041, RNU5E-6P, UROD, HECTD3, GPBP1L1, MAST2, CMPK1, EPS15, TUT4, AL355483.1, LOC101926907, USP1, LEPR, LEPROT, PDE4B, SRSF11, CTH, FUBP1, DNAJB4, AL157944.1, DDAH1, CLCA4, CLCA4-AS1, LMO4,
PKN2-AS1, LRRC8B, AL596214.1, AL161797.1, EPHX4, ENSG00000289483, FNBP1L, DNTTIP2, CDC14A, ATXN7L2, INKA2, INKA2-AS1, DDX20, LOC101928718, KCND3-AS1, SLC16A1, TTF2, CD101-AS1, WARS2-AS1, LINC01780, PHGDH, ZNF697, RNVU1-19, AC253572.2, RNVU1-22,
RNVU1-27, VPS45, ENSG00000285184, ENSG00000285554, TARS2, GOLPH3L, RPS27AP6, CDC42SE1, RFX5, RFX5-AS1, SNX27, C2CD4D, S100A4, S100A2, KCNN3, PMVK, AL451085.1, PBXIP1, SHC1, CKS1B, ENSG00000289103, SYT11, SSR2, LOC105371729, RAB25,
LMNA, PRCC, PEX19, F11R, ENSG00000232879, KLHDC9, OLFML2B, TADA1, GPR161, SFT2D2, BLZF1, NME7, BRINP2, RASAL2-AS1, ENSG00000227141, STX6, EDEM3, SWT1, TRMT1L, KIF21B, AL358473.1, TMEM9, ENSG00000235121, ENSG00000232296, ACTG1P25,
ENSG00000291234, ATP2B4, PIK3C2B, NFASC, LEMD1, AL606753.2, MIR205HG, ENSG00000203706, DTL, INTS7, LINC02608, PROX1-AS1, RAB3GAP2, DUSP10, NVL, LOC102723834, MIR6741, LIN9, CCSAP, ARID4B, GGPS1, TBCE, LYST, FH, HNRNPU,
BX323046.1, RPL7AP82, ZNF669, AL392083.1, ENSG00000289994, MANCR, NET1, MEIG1, ARL5B, AL358780.1, ENSG00000277563, ENSG00000285859, LINC01516, MPP7, ENSG00000282996, BAMBI, AL590068.1, AL359546.1, EPC1, EPC1-AS1, ENSG00000233825, ITGB1, AL392046.1, HNRNPF, MAPK8,
ERCC6, AC069547.2, DKK1, AL592430.2, JMJD1C, REEP3, DNA2, SUPV3L1, HK1, MACROH2A2, DDIT4, DDIT4-AS1, RNU6-883P, DUSP13B, ENSG00000279814, POLR3A, ENSG00000225928, RPP30, HHEX, EXOC6, LCOR, ENSG00000260475, SCD, ENSG00000231188, HIF1AN,
LDB1, PSD, SH3PXD2A, GSTO1, AL731574.1, HSPA12A, ENSG00000258114, NSMCE4A, C10orf120, IKZF5, ACADSB, EDRF1-DT, VENTX, PTDSS2, MRGPRG-AS1, TRIM5, ZNF215, AC087280.2, CASC23, MIR6124, AC021269.3, ENSG00000254789, PIK3C2A, TSG101, ENSG00000289499,
FANCF, HIPK3, EHF, PAMR1, AC090692.1, LINC01499, LINC02741, ALKBH3-AS1, AC087521.3, TP53I11, AC090589.2, MTCH2, FNBP4, SERPING1, YPEL4, CLP1, OR5A2, ENSG00000255139, TMEM109, TMEM109-DT, TMEM258, FEN1, MIR611, TUT1, ENSG00000255508,
MTA2, SLC3A2, SNHG1, SNORD25, SNORD27, SNORD26, KAT5, CFL1, RBM4B, RPS6KB2, CCND1, ENSG00000256098, KLHL35, GDPD5, ENSG00000291249, TSKU, AP006295.1, RAB30-DT, CCDC90B, ENSG00000255234, DLG2, SLC36A4, FAM76B, CEP57, TMEM123,
LOC101928535, CUL5, AP003307.1, NPAT, AP003123.1, DIXDC1, TMPRSS5, MPZL2, ENSG00000280032, AP001267.2, SLC37A4, USP2-AS1, SC5D, ZNF202, ENSG00000290080, PKNOX2-DT, CDON, RPUSD4, SIRAL1, ENSG00000257271, NCAPD3, RAD52, ENSG00000288984, FERRY3, RAD51AP1,
SCNN1A, VAMP1, AC125494.3, SLC2A3, NECAP1, ENSG00000279865, RIMKLB, A2M, MAGOHB, ENSG00000214772, WBP11, C12orf60, PTPRO, AC073651.1, LOC124902888, ENSG00000256994, PLEKHA5, ETNK1, ETNK1-DT, BCAT1, ENSG00000278969, ENSG00000255725, RASSF8, RASSF8-AS1, BMAL2,
PPFIBP1, SINHCAF, CPNE8, ENSG00000257718, PLEKHA8P1, ANO6, SCAF11, ENSG00000289046, PFKM, CACNB3, TUBA1C, RACGAP1, LIMA1, TAMALIN, AAAS, ATF7, ATF7-NPFF, CBX5, ENSG00000289154, ESYT1, AC034102.6, RBMS2, BAZ2A, HSD17B6, PRIM1,
NAB2, ENSG00000257953, TAFA2, TBK1, AC025262.4, AC124784.1, CSRP2, LINC01490, PPFIA2, BTG1, ENSG00000245904, SOCS2, TMCC3, RNU6-247P, LINC02453, TMPO, TMPO-AS1, GAS2L3, UQCC6, HCFC2, GLT8D2, RPLP0, PXN-AS1, PLA2G1B, RNF10,
LOC128071547, LINC01089, DIABLO, CLIP1, ENSG00000289831, DENR, TNFRSF19, SPATA13, CPAP, ENSG00000232117, RFC3, SPART-AS1, SUGT1P3, DGKH, ENSG00000229928, ZC3H13, CPB2-AS1, RUBCNL, LPAR6, CAB39L, ENSG00000176124, SUGT1-DT, SLAIN1, ENSG00000229246, AL590807.1,
LINC00391, ENSG00000285448, AL355338.1, PCCA, ENSG00000274605, BIVM, POGLUT2, BIVM-ERCC5, DAOA, ARGLU1, PARP2, AL355075.4, RPPH1, OSGEP, APEX1, PIP4P1, PNP, CHD8, ENSG00000270433, ENSG00000290642, PABPN1, EFS, ZFHX2, REC8, IPO4,
AL136295.17, MDP1, ENSG00000260669, NOVA1-DT, ENSG00000258107, AL133372.3, G2E3, DTD2, ENSG00000203546, RNU6-8, NPAS3, BAZ1A-AS1, PPP2R3C, PRORP, ENSG00000258790, FOXA1, ENSG00000289195, VCPKMT, ATL1, RTRAF, DDHD1, DDHD1-DT, KTN1, TMEM260, ARMH4,
ARID4A, AL049874.3, PPP2R5E, FUT8, PLEKHH1, ZFYVE26, ZFP36L1, MAP3K9-DT, SIPA1L1, ENSG00000133961, EIF2B2, ENSG00000288762, TTC8, AL049839.3, DICER1, AL133467.2, CCNK, SETD3, EVL, PPP2R5C, ENSG00000259088, MOK, ANKRD9, RPL23AP11, TNFAIP2,
ENSG00000289917, ENSG00000259717, CKB, CRIP2, LPCAT4, SPRED1, SRP14, SRP14-DT, BMF, BUB1B, KNL1, OIP5-AS1, FRMD5, BLOC1S6, ENSG00000260170, GABPB1, ENSG00000244879, TMOD3, ATOSA, RSL24D1, TCF12, ENSG00000285253, TCF12-DT, BNIP2, PARP16,
RNU5B-1, IGDCC3, DENND4A, SMAD3-AS1, SALRNA2, UACA, THAP10, MYO9A, SENP8, PKM, HCN4, CLK3, AC100835.1, IMP3, AC105020.6, RCN2, HMG20A, PEAK1, ACSBG1, ST20-MTHFS, ENSG00000288604, Metazoa_SRP, MEX3B, C15orf40, ENSG00000288850,
ENSG00000260608, HDGFL3, SH3GL3, ABHD2, AC013565.3, LOC105371031, ENSG00000272888, ENSG00000257060, NR2F2-AS1, ENSG00000259424, UNKL-AS1, NUBP2, SPSB3, HAGH, FAHD1, ENSG00000289222, TNFRSF12A, CLDN6, AC108134.2, ZNF174, ZSCAN32, ZNF500, ENSG00000287340, AC007014.2, ARL6IP1,
ENSG00000260342, GDE1, VPS35L, LYRM1, DCUN1D3, ERI2, METTL9, PDZD9, PLK1, KDM8, ZNF764, ZNF688, AC002310.2, MIR4519, MIR762HG, AC135050.1, VKORC1, ENSG00000255439, GPT2, CNEP1R1, AC007342.5, RSPRY1, AC010542.2, CYB5B, EXOSC6,
LINC01572, MON1B, AC079414.3, MIR4720, AC092377.1, ZCCHC14, ZCCHC14-DT, ZC3H18, ENSG00000289151, TUBB3, AC092143.2, AC087392.5, SLC2A4, NLGN2, TMEM256, ENSG00000262481, SENP3, DNAH2, CYB5D1, NAA38, MIR4521, PFAS, CFAP52, ENSG00000230647, AC005863.1,
UBB, SNHG29, ENSG00000277108, MPRIP, AC104024.4, ATPAF2, NATD1, RPL23A, SNORD42B, TRAF4, NSRP1, AC104984.2, hsa-mir-423, MIR423, MIR3184, ENSG00000266282, AC079336.1, AC079336.4, ENSG00000279781, LASP1, MED1, NR1D1, SMARCE1, AC073508.3, KRTAP3-1,
JUP, CNP, RAB5C, ENSG00000267261, ENSG00000267658, KAT7, H1-9P, NME1-NME2, NME1, RNF43, VMP1, PTRH2, AC005972.3, PSMC5, FTSJ3, DDX5, CEP95, MAP2K6, ENSG00000267653, CDR2L, JPT1, GRB2, ENSG00000265342, UNK, MIR4738,
ACOX1, TEN1, TEN1-CDK3, RNF157, SPHK1, SEC14L1, CBX2, RPTOR, ENSG00000289764, RENO1, ENSG00000279692, ACTG1, LRRC45, CENPX, LOC124900409, GNAL, MAPRE2, MIR924HG, AC087683.2, ATP5F1A, HAUS1, C18orf32, AC100778.3, MIR1539, LINC02837,
MRO, MEX3C, CCDC102B, ENSG00000266256, TXNL4A, TPGS1, ENSG00000266933, KISS1R, GPX4, PWWP3A, SGTA, ENSG00000288906, MPND, HDGFL2, AC011498.1, UHRF1, PTPRS, TRIP10, GPR108, MAP2K7, AC010336.1, RAB11B, RAB11B-AS1, ZNF426, ZNF426-DT,
ILF3-DT, DNM2, MIR638, RAB3D, ZNF433-AS1, ZNF433, ZNF442, ZNF791, ZNF490, ENSG00000266913, HACL2, NOTCH3, FAM32A, DDA1, RPL18A, RAB3A, AC005759.1, KXD1, KLHL26, SUGP2, ZNF101, ZNF253, ENSG00000267383, ZNF737, ZNF714,
ZNF493, ZNF43, ZNF724, ENSG00000267245, APLP1, ZNF875, ZNF570, ZNF569, DYRK1B, DEDD2, GSK3A, ENSG00000279539, RNU4-60P, ZNF576, IRGQ, SRRM5, ZNF45, ZNF222, ENSG00000267022, ENSG00000267144, ENSG00000267173, ZNF285, FBXO46, NOP53, SYNGR4,
TMEM143, GRWD1, DBP, SEC1P, PPP1R15A, TEAD2, DKKL1, PRMT1, PTOV1, PTOV1-AS1, TBC1D17, AKT1S1, SPACA6, ZNF613, ZNF614, ZNF677, U2AF2, ZNF71, ZIM2-AS1, ZNF460, ZNF460-AS1, ZIK1, ZNF814, ZNF135, ZNF8-ERVK3-1,
ZNF8-DT, ZNF8, ENSG00000267858, TMEM18, TMEM18-DT, MIR3681HG, GACAT3, AC130710.1, CENPA, ZNF513, SPDYA, AC097724.1, ENSG00000278908, LOC100271832, LTBP1, GALM, MTA3, FBXO11, LOC100506235, AC008280.3, CIMIP6, LOC100129434, BCL11A, PAPOLG, XPO1,
LOC107985767, ENSG00000289855, FAM161A, ENSG00000289247, ENSG00000270335, EHBP1, WDPCP, PELI1, ENSG00000226756, ENSG00000288986, LINC02576, ENSG00000232046, C1D, PPP3R1, LINC01816, MCEE, MPHOSPH10, ZNF638, CCT7, MTHFD2, AC073263.2, RTKN, WBP1, AC013716.1, TMSB10,
GGCX, ZNF514, TXNDC9, EIF5B, AFF3, LINC01870, MAP4K4, LOC124908058, ST6GAL2, ENSG00000226856, RNU4ATAC, ENSG00000265451, SFT2D3, WDR33, LYPD1, TEX41, RNU2-21P, SCN2A, AC011303.1, ENSG00000227176, ENSG00000228507, SP3, ENSG00000289296, ENSG00000279160, AC074286.1,
AC079305.1, PRKRA, PJVK, ENSG00000234663, NEUROD1, CERKL, DNAJC10, DUSP19, CALCRL, ENSG00000289205, ORMDL1, NIF3L1, PPIL3, TMEM237, AC007279.2, ALS2, FAM117B, FASTKD2, MAP2, KANSL1L, AC006994.2, LANCL1, LINC01953, ENSG00000289002, LOC105373888,
ENSG00000228681, SCYGR1, HTR2B, PER2, ENSG00000283635, KIF1A, AL034548.1, LOC100289473, STK35, ENSG00000274949, RNF24, MKKS, SLX4IP, RRBP1, DZANK1, POLR3F, ENSG00000280229, AL121759.2, GINS1, ID1, ENSG00000289875, TM9SF4, TP53INP2, GDF5, CEP250,
MIR1289-1, SPAG4, AAR2, SACK1D, SERINC3, PLTP, DDX27, SALL4, ZFP64, GNAS, AL121917.2, NELFCD, ENSG00000285091, AL365229.1, AL117379.1, C21orf91, ENSG00000156273, ENSG00000288711, TTC3, PIGP, ENSG00000227702, ZNF295-AS1, PDE9A, MICAL3, ARVCF,
CRKL, MIR301B, ENSG00000284630, YPEL1, ENSG00000232515, RSPH14, GUCD1, SNRPD3, GGT1, AL049536.1, CHEK2, XBP1, Z93930.2, ZNRF3, LOC102723305, SMTN, PIK3IP1, ENSG00000228839, DEPDC5, IFT27, ENSG00000235237, TRIOBP, POLR2F-AS1, MAFF, LOC124905119,
ENSG00000235513, RANGAP1, TEF, PLXNB2, CCDC174, SATB1, ZNF385D-AS1, RPL15, DYNC1LI1, TCAIM, AC104187.1, ZNF660, ENSG00000186448, ENSG00000233509, SMARCC1, IP6K2, TRAIP, GNL3, KCTD6, MITF, RNU6-1129P, CGGBP1, DCBLD2, PCNP, NXPE3
